Organism: Arabidopsis thaliana
Source: Plant Cistrome DAP-seq (O'Malley et al. 2016)
Assay: DAP-seq on native, methylated leaf genomic DNA
Peaks: 1512
Target rule: peak summit from 1,000 bp upstream to 200 bp downstream of the gene start

Genes with a peak near their start (591):
2-Cys Prx B, ABCB29, ABCG12, ABCG31, ABI5, ACLA-3, ACR11, AGL26, AGO2, AGO3, AGP11, AGP23, AK-LYS1, AKINBETA1, AKR2, ALKBH2, AMT1;3, AMT1;4, AOX1A, ARA4, ARI8, ARIA, ARP6, ASA1, ASHR2,
AT1G02370, AT1G03150, AT1G04445, AT1G04778, AT1G04930, AT1G04945, AT1G05080, AT1G06960, AT1G09730, AT1G10770, AT1G10980, AT1G11540, AT1G11630, AT1G11640, AT1G11930, AT1G12030, AT1G13380, AT1G13820, AT1G14780, AT1G14810, AT1G15125, AT1G15230, AT1G15240, AT1G15810, AT1G15825,
AT1G16220, AT1G16290, AT1G16310, AT1G17640, AT1G18270, AT1G18680, AT1G19680, AT1G20100, AT1G20110, AT1G20290, AT1G20910, AT1G23390, AT1G24350, AT1G26100, AT1G27050, AT1G27590, AT1G27880, AT1G33110, AT1G33250, AT1G33415, AT1G33840, AT1G34315, AT1G34630, AT1G44224, AT1G47497,
AT1G47900, AT1G48200, AT1G48210, AT1G48570, AT1G48750, AT1G50980, AT1G51370, AT1G51570, AT1G51580, AT1G53780, AT1G53785, AT1G55880, AT1G55890, AT1G56180, AT1G56540, AT1G60200, AT1G62422, AT1G62970, AT1G63980, AT1G65070, AT1G65080, AT1G65230, AT1G65950, AT1G68500, AT1G68770,
AT1G69070, AT1G70220, AT1G71180, AT1G71280, AT1G71290, AT1G71370, AT1G71850, AT1G73050, AT1G73885, AT1G74929, AT1G75000, AT1G76840, AT1G77480, AT1G77550, AT1G77570, AT1G78265, AT1G78910, AT1G78990, AT1G79870, AT1G80060, AT2G01020, AT2G01021, AT2G01023, AT2G01422, AT2G01480,
AT2G02061, AT2G04090, AT2G04390, AT2G13440, AT2G16510, AT2G17350, AT2G17360, AT2G17442, AT2G18200, AT2G19180, AT2G19572, AT2G19630, AT2G20100, AT2G20330, AT2G20360, AT2G20920, AT2G21190, AT2G21690, AT2G21700, AT2G23100, AT2G23110, AT2G23390, AT2G23672, AT2G24060, AT2G24410,
AT2G25760, AT2G25800, AT2G28600, AT2G30000, AT2G30560, AT2G31410, AT2G31920, AT2G32415, AT2G32600, AT2G33550, AT2G33847, AT2G34530, AT2G34540, AT2G34970, AT2G35540, AT2G35920, AT2G36130, AT2G36210, AT2G37000, AT2G37980, AT2G40760, AT2G41120, AT2G41130, AT2G41225, AT2G41760,
AT2G42780, AT2G43140, AT2G43460, AT2G43780, AT2G45161, AT2G45460, AT2G46900, AT2G46915, AT2G47960, AT2G48080, AT3G01085, AT3G01520, AT3G01620, AT3G01630, AT3G01705, AT3G01720, AT3G02080, AT3G02420, AT3G02430, AT3G02740, AT3G02930, AT3G03150, AT3G03160, AT3G03180, AT3G03920,
AT3G04650, AT3G05570, AT3G06142, AT3G06390, AT3G07910, AT3G08630, AT3G08640, AT3G10526, AT3G11120, AT3G11150, AT3G11950, AT3G11960, AT3G13280, AT3G14740, AT3G15780, AT3G16940, AT3G17152, AT3G18230, AT3G18260, AT3G19630, AT3G21215, AT3G23940, AT3G25577, AT3G25580, AT3G26130,
AT3G26580, AT3G26700, AT3G27330, AT3G27340, AT3G27416, AT3G27420, AT3G28200, AT3G28330, AT3G29300, AT3G41761, AT3G42660, AT3G44400, AT3G44950, AT3G45740, AT3G45770, AT3G45880, AT3G48620, AT3G48800, AT3G48810, AT3G49210, AT3G50140, AT3G50270, AT3G50790, AT3G50895, AT3G52610,
AT3G52765, AT3G54510, AT3G54630, AT3G55680, AT3G55690, AT3G56120, AT3G57210, AT3G57220, AT3G57570, AT3G57700, AT3G58140, AT3G58470, AT3G58480, AT3G58660, AT3G59068, AT3G60200, AT3G60410, AT3G60897, AT3G60980, AT3G61010, AT3G62000, AT3G62710, AT3G63400, AT4G00040, AT4G00130,
AT4G02370, AT4G02820, AT4G02940, AT4G04925, AT4G07950, AT4G11870, AT4G13010, AT4G13720, AT4G15885, AT4G15890, AT4G16215, AT4G16748, AT4G18920, AT4G19150, AT4G20760, AT4G24880, AT4G25070, AT4G25386, AT4G25410, AT4G28020, AT4G31010, AT4G32250, AT4G33355, AT4G34265, AT4G38030,
AT4G38040, AT4G38120, AT4G38552, AT4G38560, AT4G38670, AT5G01880, AT5G01881, AT5G01910, AT5G02815, AT5G02960, AT5G03660, AT5G04160, AT5G04170, AT5G04970, AT5G05240, AT5G06180, AT5G06280, AT5G07650, AT5G09560, AT5G10340, AT5G13340, AT5G13350, AT5G14050, AT5G14440, AT5G14450,
AT5G14720, AT5G16235, AT5G16860, AT5G17070, AT5G19050, AT5G19300, AT5G19900, AT5G20430, AT5G20890, AT5G22870, AT5G24000, AT5G25070, AT5G25080, AT5G25800, AT5G27330, AT5G27340, AT5G27980, AT5G27990, AT5G34829, AT5G40645, AT5G41940, AT5G43245, AT5G43960, AT5G47090, AT5G49138,
AT5G50860, AT5G51440, AT5G53440, AT5G53800, AT5G53880, AT5G54100, AT5G54540, AT5G55040, AT5G55060, AT5G55210, AT5G55220, AT5G55580, AT5G55600, AT5G56670, AT5G59770, AT5G60460, AT5G60548, AT5G61412, AT5G62080, AT5G62200, AT5G62650, AT5G64090, AT5G64320, AT5G65340, AT5G65615,
AT5G65990, AT5G67010, AT5G67020, AT5G67170, AT5G67411, AT5G67550, ATCHX8, ATERDJ3A, ATH9, ATNTH1, ATRER1C1, ATRPAC42, ATZW10, B73, BSK1, BSK11, bZIP16, CAT5, CAT6, CCS, CDC48C, CHR42, CINV1, CIPK18, CIPK7,
CKB1, CKX3, CKX7, CLC-E, CLH1, CNGC18, COL5, CPNIFS, CSD2, CSLB01, CYP38, CYP705A2, CYP71A26, CYP71B21, CYP97B3, DEAR2, DIN11, E1 ALPHA, E2F3, EDA9, EIF2, ELF7, ELO3, EMB2219, EMB3143,
ENO1, ENODL17, ENODL18, ENODL19, EPS1, EXO70B2, EXO84B, EYE, FBA4, FCA, FHIT, FIP1, FOLT1, FRI, FTRA1, GA3OX4, GAD2, GAMMA-TIP, GAPCP-2, GIK, GLDH, GLT1, GPP1, GRIK2, GSL1,
HA5, HAG1, HBP5, HDA9, HIT3, HKL1, HMA5, HPL1, HRD, HVA22K, IAR4, ICK3, IMD1, IMD3, IMPL1, IMS1, ISPF, KDTA, LACS6, LBD11, LBD4, LOH1, LPA3, LPPbeta, LSP1,
LST8-1, LSU3, LUL4, MAK10, MED22B, MGT4, MKK5, MPK6, MRPL11, MS5, MTO2, NDL1, NF-YC7, NFU2, NIR1, NPX1, NRT1.1, NS1, NTRA, NTRB, NUDX1, NUP1, OFP12, OGG1, ORG1,
OSM34, OTP43, PAC, PAM68, PAP23, PARG2, PCFS4, PCN, PDIL5-1, PDS1, PERK14, PEX13, PHB4, PHOT2, Phox4, PHT3;1, PIN1, PME3, PME38, PP2-A1, PP2-B1, PP2-B11, PRA1.B1, PRA1.E, PRF3,
PRMT10, PRORP2, PRR7, PSAD-2, PSAH-1, PTP1, PYL13, PYL7, PYRB, RAD54, RAP2.9, RAPTOR1, RARE1, RBL1, RHA3A, ROS3, RPE, RPL3B, RPSAb, RSR4, RSW10, SAR1, SARA1A, SD3, SDH2-1,
SDH2-2, SHW1, SIGF, SIRANBP, SK20, SKOR, SLP1, SOS5, SPPL5, SQE2, SR34b, SRS2, STN8, STY8, SUC1, SUS2, SUVR4, SYN1, SYNC1, TAF12, TAF15b, TAPX, TBL45, TCP8, TERT,
Tic20-I, TIM9, TMN7, TOC159, TOM22-V, TRM25, TRXF1, TT5, U11/U12-31K, UDG4, UGE2, XT1, XTH24, XXT4, Y14, ZEU1

Regulon: ESE1 binding targets
Family: AP2EREBP
Product: Integrase-type DNA-binding superfamily protein
GEO sample: GSM1925115
